gap junction
Gallus gallus, Gene Ontology annotations

A cell-cell junction composed of pannexins or innexins and connexins, two different families of channel-forming proteins.

Identifier: GO:0005921
Synonyms: communicating junction; gap junction macula; gap junction plaque; macula communicans; zonula communicans
Parent terms: is a cell-cell junction
Child terms with annotated genes: connexin complex (19)
Aspect: cellular component
Evidence codes: IEA electronic annotation; ISS sequence or structural similarity

Genes annotated directly (1):
- GJA1 (gap junction protein alpha 1): located in, IEA; ISS

Genes annotated directly: located in, IEA (25):
CTGFL, SPECC1L, A0A8V0YZ36, GJC2, TJP1, A0A8V0XSJ3, PANX1, GJA10, GJA9, PANX2, GJC3, PANX3, GJB5, GJA5, LOC107049146, CCN3, GJB6, SGSM3, LOC428702, GJA3, WISP1, GJA4, GJB2, GJA8, GJD4

Further genes annotated to more specific terms (2):
- GJB1 (gap junction protein beta 1)
- GJD2 (gap junction protein delta 2)
